Organism: Rattus norvegicus
Source: Gene Ontology annotations
Aspect: biological process
Evidence codes: IDA direct assay; IEA electronic annotation; ISO sequence orthology; ISS sequence or structural similarity

Genes annotated directly (3):
- Ube2s (ubiquitin-conjugating enzyme E2S): involved in, ISS; IEA; ISO
- Rnf4 (ring finger protein 4): involved in, IDA PMID:18408734
- Prkn (parkin RBR E3 ubiquitin protein ligase): involved in, ISS; IEA; ISO

Genes annotated directly: involved in, ISO (5):
- Rnf14 (ring finger protein 14)
- Rnf25 (ring finger protein 25)
- Rnf6 (ring finger protein 6)
- Ube2d2b (ubiquitin-conjugating enzyme E2D 2B)
- Wdr24 (WD repeat domain 24)

Genes annotated directly: involved in, IEA; ISO (4):
Ube2j2, Trim21, Rnf144a, Ube2t

Genes annotated directly: involved in, ISS; ISO (4):
Bard1 Brca1 Rnf8 Ube2d3

GO term: protein K6-linked ubiquitination
A protein ubiquitination process in which a polymer of ubiquitin, formed by linkages between lysine residues at position 6 of the ubiquitin monomers, is added to a protein. K6-linked ubiquitination is involved in DNA repair.
Identifier: GO:0085020
Synonyms: protein K6-linked polyubiquitination
Parent terms: is a protein polyubiquitination
